# notch receptor processing

Organism: Homo sapiens
Source: Harmonizome dataset GO Biological Process Annotations
Set type: biological process
Association: gene-biological process associations from curated gene annotations
Measurement: association by literature curation

The series of successive proteolytic cleavages of the Notch protein, which result in an active form of the receptor. (Gene Ontology, GO_0007220)

Genes (22):
- APH1B (aph-1B gamma-secretase subunit)
- NOTCH1 (notch receptor 1)
- UBC (ubiquitin C)
- APH1A (aph-1A gamma-secretase subunit)
- JAG1 (jagged canonical Notch ligand 1)
- PSEN2 (presenilin 2)
- DLL4 (delta like canonical Notch ligand 4)
- UBA52 (ubiquitin A-52 residue ribosomal protein fusion product 1)
- ADAM10 (ADAM metallopeptidase domain 10)
- UBB (ubiquitin B)
- NOTCH2 (notch receptor 2)
- RPS27A (ribosomal protein S27a)
- DNER (delta/notch like EGF repeat containing)
- NOTCH4 (notch receptor 4)
- PSEN1 (presenilin 1)
- NCSTN (nicastrin)
- DLL1 (delta like canonical Notch ligand 1)
- PSENEN (presenilin enhancer, gamma-secretase subunit)
- NOTCH3 (notch receptor 3)
- ADAM17 (ADAM metallopeptidase domain 17)
- GALNT11 (polypeptide N-acetylgalactosaminyltransferase 11)
- JAG2 (jagged canonical Notch ligand 2)

Link: http://amigo.geneontology.org/amigo/term/GO:0007220
